GO term: tRNA aminoacylation
Species: Dictyostelium discoideum
Database: Gene Ontology annotations
Description: The chemical reactions and pathways by which the various amino acids become bonded to their corresponding tRNAs. The most common route for synthesis of aminoacyl tRNA is by the formation of an ester bond between the 3'-hydroxyl group of the most 3' adenosine of the tRNA and the alpha carboxylic acid group of an amino acid, usually catalyzed by the cognate aminoacyl-tRNA ligase. A given aminoacyl-tRNA ligase aminoacylates all species of an isoaccepting group of tRNA molecules.
Identifier: GO:0043039
Synonyms: aminoacyl-tRNA biosynthesis; aminoacyl-tRNA biosynthetic process; tRNA charging
Parent terms: is a tRNA metabolic process; is a amino acid activation
Child terms with annotated genes: tRNA aminoacylation for protein translation (40); glutaminyl-tRNAGln biosynthesis via transamidation (3)
Aspect: biological process
Evidence codes: IEA electronic annotation

Genes annotated directly: involved in, IEA (8):
pheSA, alaS, glnS, mpheS, thrS1, mgluS, gluS, malaS

Further genes annotated to more specific terms (35):
argS1 argS2 asnS1 asnS2 aspS1 aspS2 cysS gatA gatB gatC glyS hisS ileS leuS lysS maspS mcysS metS mhisS mileS mleuS mlysS mmetS mproS mserS
mtrpS mtyrS pheSB proS serS thrS2 trpS tyrS valS1 valS2
